Organism: Homo sapiens
Source: miEAA, GO Annotations indirect mature

microRNAs (120):
hsa-miR-1-3p, hsa-miR-10b-3p, hsa-miR-1224-5p, hsa-miR-124-5p, hsa-miR-1282, hsa-miR-1296-5p, hsa-miR-1305, hsa-miR-132-3p, hsa-miR-1321, hsa-miR-146a-3p, hsa-miR-149-3p, hsa-miR-183-3p, hsa-miR-1909-5p, hsa-miR-190a-3p, hsa-miR-194-3p, hsa-miR-203b-5p, hsa-miR-2116-5p, hsa-miR-212-3p, hsa-miR-22-5p, hsa-miR-2467-3p, hsa-miR-2909, hsa-miR-301a-5p, hsa-miR-301b-5p, hsa-miR-3064-3p, hsa-miR-30a-3p,
hsa-miR-30d-3p, hsa-miR-30e-3p, hsa-miR-3150b-3p, hsa-miR-3153, hsa-miR-3156-3p, hsa-miR-3174, hsa-miR-3179, hsa-miR-335-3p, hsa-miR-335-5p, hsa-miR-3646, hsa-miR-3662, hsa-miR-3671, hsa-miR-3678-3p, hsa-miR-379-3p, hsa-miR-380-3p, hsa-miR-383-5p, hsa-miR-3915, hsa-miR-3921, hsa-miR-3936, hsa-miR-3938, hsa-miR-3942-3p, hsa-miR-411-3p, hsa-miR-4301, hsa-miR-4436b-3p, hsa-miR-4452,
hsa-miR-4455, hsa-miR-4495, hsa-miR-452-3p, hsa-miR-4632-5p, hsa-miR-4639-3p, hsa-miR-4653-5p, hsa-miR-4659a-3p, hsa-miR-4659b-3p, hsa-miR-4677-5p, hsa-miR-4689, hsa-miR-4697-3p, hsa-miR-4715-3p, hsa-miR-4725-5p, hsa-miR-4728-5p, hsa-miR-4738-3p, hsa-miR-4739, hsa-miR-4755-5p, hsa-miR-4756-5p, hsa-miR-4760-5p, hsa-miR-4761-3p, hsa-miR-4766-5p, hsa-miR-4780, hsa-miR-4784, hsa-miR-4789-3p, hsa-miR-496,
hsa-miR-5006-3p, hsa-miR-5009-3p, hsa-miR-5011-5p, hsa-miR-510-3p, hsa-miR-5100, hsa-miR-532-3p, hsa-miR-545-5p, hsa-miR-5580-3p, hsa-miR-5692a, hsa-miR-5693, hsa-miR-5694, hsa-miR-5707, hsa-miR-574-5p, hsa-miR-577, hsa-miR-607, hsa-miR-6124, hsa-miR-623, hsa-miR-6718-5p, hsa-miR-6733-5p, hsa-miR-6735-5p, hsa-miR-6739-5p, hsa-miR-6777-3p, hsa-miR-6780b-3p, hsa-miR-6785-5p, hsa-miR-6801-5p,
hsa-miR-6808-3p, hsa-miR-6818-5p, hsa-miR-6858-5p, hsa-miR-6867-5p, hsa-miR-6868-3p, hsa-miR-6869-5p, hsa-miR-6870-3p, hsa-miR-6873-3p, hsa-miR-6875-3p, hsa-miR-6879-5p, hsa-miR-6883-5p, hsa-miR-6888-5p, hsa-miR-7110-3p, hsa-miR-7154-5p, hsa-miR-7843-5p, hsa-miR-7973, hsa-miR-8060, hsa-miR-8061, hsa-miR-8068, hsa-miR-8485

microRNA set: regulation of ERBB signaling pathway (GO:1901184)
